# conflicting sensory integration variant

Organism: Caenorhabditis elegans
Source: WormBase phenotype annotations

Animals behave differently from control animals in assays testing for the ability to resolve or respond to conflicting sensory inputs.

Genes whose perturbation gives this phenotype (19):
- 21ur-13012 (ncRNA): (allele) WBPaper00038243
- age-1 (Phosphatidylinositol 3-kinase age-1): (allele) WBPaper00037970
- akt-1 (Serine/threonine-protein kinase akt-1): (allele) WBPaper00037970
- akt-2 (Serine/threonine-protein kinase akt-2): (allele) WBPaper00037970
- casy-1 (Calsyntenin C-terminal domain-containing protein;Secreted calsyntenin-1): (allele) WBPaper00031647
- cng-1 (Cyclic nucleotide-binding domain-containing protein): (allele) WBPaper00038243; (RNAi) WBPaper00038243
- daf-16 (Forkhead box protein O): (allele) WBPaper00037970
- daf-18 (Phosphatidylinositol 3,4,5-trisphosphate 3-phosphatase and dual-specificity protein phosphatase daf-18): (allele) WBPaper00037970
- daf-2 (Insulin-like receptor subunit beta;Protein kinase domain-containing protein;receptor protein-tyrosine kinase): (allele) WBPaper00037970
- gcy-28 (Receptor-type guanylate cyclase gcy-28): (allele) WBPaper00038243
- glc-3 (Ig-like domain-containing protein): (allele) WBPaper00038243
- hen-1 (HEsitatioN behavior): (allele) WBPaper00038243
- pdk-1 (3-phosphoinositide-dependent protein kinase 1): (allele) WBPaper00037970
- R13H8.3 (ncRNA): (allele) WBPaper00037970
- R13H8.4 (ncRNA): (allele) WBPaper00037970
- R13H8.5 (ncRNA): (allele) WBPaper00037970
- R13H8.6: (allele) WBPaper00037970
- scd-2 (ALK tyrosine kinase receptor homolog scd-2): (allele) WBPaper00038243
- sgk-1 (Serine/threonine-protein kinase sgk-1): (allele) WBPaper00037970

Identifier: WBPhenotype:0001999
Parent terms: is a organism environmental stimulus response variant
